Gene set: PMC6425710 F2
Species: Homo sapiens
Database: Enrichr library PFOCR Pathways 2023
Study: PMC6425710
Set type: genes read from a pathway figure of a published paper
Resource: https://pfocr.wikipathways.org/

Genes (9):
- CD34 (CD34 molecule)
- CD44 (CD44 molecule (IN blood group))
- CDH5 (cadherin 5)
- GFAP (glial fibrillary acidic protein)
- MAP2 (microtubule associated protein 2)
- OLIG2 (oligodendrocyte transcription factor 2)
- PDGFRB (platelet derived growth factor receptor beta)
- SOX2 (SRY-box transcription factor 2)
- VCAM1 (vascular cell adhesion molecule 1)
